mmu-miR-1198-5p
Mus musculus, DIANA-TarBase v9

Targets supported by HITS-CLIP (97):
- Abcd4 (ATP-binding cassette, sub-family D member 4)
- Acsf3 (acyl-CoA synthetase family member 3)
- Actr1a (ARP1 actin-related protein 1A, centractin alpha)
- Aff4 (AF4/FMR2 family, member 4)
- Alpk2 (alpha-kinase 2)
- Ank2 (ankyrin 2, brain)
- Anp32b (acidic nuclear phosphoprotein 32 family member B)
- Arhgef7 (Rho guanine nucleotide exchange factor)
- Asah2 (N-acylsphingosine amidohydrolase 2)
- Atf2 (activating transcription factor 2)
- Atp2b1 (ATPase, Ca++ transporting, plasma membrane 1)
- Atxn2l (ataxin 2-like)
- Bltp2 (bridge-like lipid transfer protein family member 2)
- Cavin4 (caveolae associated 4)
- Ccn1 (cellular communication network factor 1)
- Cdkal1 (CDK5 regulatory subunit associated protein 1-like 1)
- Chpf2 (chondroitin polymerizing factor 2)
- Cited2 (Cbp/p300-interacting transactivator, with Glu/Asp-rich carboxy-terminal domain, 2)
- Cog7 (component of oligomeric golgi complex 7)
- Dag1 (dystroglycan 1)
- Dhx30 (DExH-box helicase 30)
- Dido1 (death inducer-obliterator 1)
- Dnah8 (dynein, axonemal, heavy chain 8)
- Dtx3l (deltex 3-like, E3 ubiquitin ligase)
- Dync2h1 (dynein cytoplasmic 2 heavy chain 1)
- Eif4g1 (eukaryotic translation initiation factor 4, gamma 1)
- Epas1 (endothelial PAS domain protein 1)
- Epc1 (enhancer of polycomb homolog 1)
- Eri3 (exoribonuclease 3)
- Flna (filamin, alpha)
- Flnc (filamin C, gamma)
- Fsd1l (fibronectin type III and SPRY domain containing 1-like)
- Gatad2b (GATA zinc finger domain containing 2B)
- Gnptab (N-acetylglucosamine-1-phosphate transferase, alpha and beta subunits)
- Gpd1 (glycerol-3-phosphate dehydrogenase 1 (soluble))
- Grb14 (growth factor receptor bound protein 14)
- Gsk3b (glycogen synthase kinase 3 beta)
- Hnrnpc (heterogeneous nuclear ribonucleoprotein C)
- Hnrnpm (heterogeneous nuclear ribonucleoprotein M)
- Hsdl2 (hydroxysteroid dehydrogenase like 2)
- Igfbp4 (insulin-like growth factor binding protein 4)
- Impact (impact, RWD domain protein)
- Ip6k1 (inositol hexaphosphate kinase 1)
- Irf2bp2 (interferon regulatory factor 2 binding protein 2)
- Jmjd1c (jumonji domain containing 1C)
- Kdm6a (lysine (K)-specific demethylase 6A)
- Lmod2 (leiomodin 2 (cardiac))
- Lyst (lysosomal trafficking regulator)
- Mbnl1 (muscleblind like splicing regulator 1)
- Mims2 (mitochondrial inner membrane scaffold 2)
- Mon2 (MON2 homolog, regulator of endosome to Golgi trafficking)
- Ncor1 (nuclear receptor co-repressor 1)
- Ndufa8 (NADH:ubiquinone oxidoreductase subunit A8)
- Nf1 (neurofibromin 1)
- Nfat5 (nuclear factor of activated T cells 5)
- Nrdc (nardilysin convertase)
- Otud5 (OTU domain containing 5)
- Parp14 (poly (ADP-ribose) polymerase family, member 14)
- Pip4p2 (phosphatidylinositol-4,5-bisphosphate 4-phosphatase 2)
- Prune2 (prune homolog 2)
- Ptpn3 (protein tyrosine phosphatase, non-receptor type 3)
- Rars2 (arginyl-tRNA synthetase 2, mitochondrial)
- Rasl2-9 (RAS-like, family 2, locus 9)
- Rbm27 (RNA binding motif protein 27)
- Rhot1 (ras homolog family member T1)
- Rnf213 (ring finger protein 213)
- Rpn1 (ribophorin I)
- Rragc (Ras-related GTP binding C)
- Rreb1 (ras responsive element binding protein 1)
- Rusf1 (RUS family member 1)
- Sec23a (SEC23 homolog A, COPII coat complex component)
- Serpine1 (serine (or cysteine) peptidase inhibitor, clade E, member 1)
- Sertad2 (SERTA domain containing 2)
- Sgms1 (sphingomyelin synthase 1)
- Sh3kbp1 (SH3-domain kinase binding protein 1)
- Siglec1 (sialic acid binding Ig-like lectin 1, sialoadhesin)
- Smarcal1 (SNF2 related chromatin remodeling ATPase like 1)
- Smurf1 (SMAD specific E3 ubiquitin protein ligase 1)
- Snx29 (sorting nexin 29)
- Spag9 (sperm associated antigen 9)
- Tardbp (TAR DNA binding protein)
- Tec (tec protein tyrosine kinase)
- Tgs1 (trimethylguanosine synthase 1)
- Timm29 (translocase of inner mitochondrial membrane 29)
- Tln1 (talin 1)
- Tmx1 (thioredoxin-related transmembrane protein 1)
- Tsc22d2 (TSC22 domain family, member 2)
- Ubap2 (ubiquitin-associated protein 2)
- Utp20 (UTP20 small subunit processome component)
- Vezf1 (vascular endothelial zinc finger 1)
- Yipf3 (Yip1 domain family, member 3)
- Ywhag (tyrosine 3-monooxygenase/tryptophan 5-monooxygenase activation protein, gamma polypeptide)
- Zfp618 (zinc finger protein 618)
- Zfr (zinc finger RNA binding protein)
- Znfx1 (zinc finger, NFX1-type containing 1)
- Zranb1 (zinc finger, RAN-binding domain containing 1)
- Zswim8 (zinc finger SWIM-type containing 8)

Targets supported by qCLASH (19):
- Appbp2 (amyloid beta precursor protein binding protein 2)
- Atad2b (ATPase family, AAA domain containing 2B)
- Bltp3b (bridge-like lipid transfer protein family member 3B)
- Cct6a (chaperonin containing TCP1 subunit 6A)
- Cdk13 (cyclin dependent kinase 13)
- Chic1 (cysteine-rich hydrophobic domain 1)
- Clic4 (chloride intracellular channel 4)
- Galk1 (galactokinase 1)
- Med15 (mediator complex subunit 15)
- Med26 (mediator complex subunit 26)
- Npm1 (nucleophosmin 1)
- Nup58 (nucleoporin 58)
- Prkar2a (protein kinase, cAMP dependent regulatory, type II alpha)
- Rab12 (RAB12, member RAS oncogene family)
- Rps6 (ribosomal protein S6)
- Slc24a3 (solute carrier family 24 (sodium/potassium/calcium exchanger), member 3)
- Slc7a5 (solute carrier family 7 (cationic amino acid transporter, y+ system), member 5)
- Wnk1 (WNK lysine deficient protein kinase 1)
- Xpo7 (exportin 7)
